Organism: Homo sapiens
Source: Harmonizome dataset Roadmap Epigenomics Histone Modification Site Profiles
Set type: histone modification site profile
Association: gene-histone modification site profile associations by modification of histone near gene in cell or tissue
Measurement: histone DNA-binding by ChIP-seq

Genes (1416):
A2M, A4GALT, AAGAB, AARSD1, ABCA12, ABCC1, ABCG1, ABCG2, ABHD4, ABI3, ABLIM1, ACAA2, ACO2, ACOT11, ACOT13, ACOX3, ACP3, ACSF2, ACSL4, ACTN1, ACTR5, ACVRL1, ADAMTS12, ADAMTS5, ADAMTSL1,
ADD3, ADGRL4, ADNP, ADORA2B, ADORA3, AFAP1, AGAP11, AGPAT4, AHDC1, AIFM2, AIG1, AK3, AKR1A1, AKT3, ALAS1, ALCAM, ALDH2, ALDOA, ALG14, ALOX5AP, ALPK1, ALPL, ALS2, AMZ2P1, ANAPC15,
ANGPTL3, ANKFN1, ANKRD10, ANKRD13A, ANKRD22, ANKRD40, ANO6, ANXA1, ANXA11, AP1M1, AP3S1, AP4E1, APBB2, APH1B, APOBEC3B, APOBEC3H, APOL6, APOLD1, APPL2, ARAP3, ARCN1, ARHGAP10, ARHGAP18, ARHGAP29, ARHGAP42,
ARHGEF2, ARHGEF28, ARHGEF6, ARMCX4, ARMH1, ARMS2, ARPC4, ARPC4-TTLL3, ARSI, ARSJ, ARSK, ARSL, ASAP3, ASB16, ASF1A, ASH1L, ASPN, ATG10, ATG101, ATG12, ATG4B, ATP10A, ATP10D, ATP2B4, ATP5MG,
ATP5PF, ATP6V0A1, ATP6V0CP3, ATP6V1C1, ATP8A1, ATPSCKMT, ATXN7L2, AUH, AVEN, AVPI1, AXDND1, B3GALT2, B3GNT9, BACC1, BAG2, BAX, BAZ2B, BBC3, BCCIP, BCL2A1, BCL2L13, BDNF-AS, BEND6, BET1, BICD1,
BLOC1S2, BLOC1S6, BMAL2, BNIP1, BORCS5, BRCA2, BTBD3, BTBD8, BTN2A1, BTN3A1, BTN3A3, C11orf16, C11orf86, C17orf67, C1orf52, C1orf54, C1QTNF2, C1QTNF6, C1QTNF7, C1R, C1RL, C1S, C21orf91, C22orf15, C3AR1,
C4orf36, C4orf51, C5orf34, C5orf46, CA12, CA13, CABLES1, CACNA1A, CACNB3, CALCRL, CALHM4, CALU, CAMK2D, CAPRIN2, CAPZA1, CARD10, CARD6, CARD8, CARD8-AS1, CARHSP1, CASC15, CASD1, CASP4, CAVIN3, CBR1,
CCDC122, CCDC167, CCDC169, CCDC169-SOHLH2, CCDC28A, CCDC28B, CCDC34, CCDC50, CCDC83, CCDC88A, CCDC89, CCDC9, CCDC91, CCL13, CCL20, CCN2, CCND1, CCNL1, CCRL2, CCSER2, CCT5, CD109, CD200, CD4, CD59,
CDA, CDC42EP5, CDC42SE1, CDC50CP, CDCA7L, CDIPT, CDK17, CDK4, CDON, CELA1, CENPN, CENPO, CENPP, CEP126, CEP170, CEP41, CEP44, CERS2, CFAP251, CFAP300, CFAP68, CFDP1, CFLAR-AS1, CHD2, CHD3,
CHD9, CHIC1, CHM, CHMP3, CIBAR1, CIBAR1-DT, CILK1, CIMIP6, CKAP2, CKAP2L, CLCF1, CLCN4, CLEC2B, CLHC1, CLN3, CLOCK, CLTA, CLTB, CMAHP, CMSS1, CMTM6, CNIH1, CNN2, CNOT9, COG5,
COL15A1, COL16A1, COL18A1, COL3A1, COL4A1, COL4A2, COL4A5, COL4A6, COLGALT2, COPA, COQ2, COX18, COXFA4, CPM, CPSF2, CREB5, CRPPA, CRY1, CRY2, CRYAB, CSDC2, CSNK1A1, CSNK2A1, CSPP1, CSRP1,
CSTF2T, CTIF, CTNND1, CTTNBP2, CUEDC1, CUL1, CUTA, CWC22, CXCL2, CXCL3, CYB5B, CYBC1, DAP, DAP3, DARS1, DBF4B, DBT, DDAH1, DDI2, DDIT3, DDX20, DDX47, DDX50, DDX60, DECR1,
DENND1B, DENND6A, DERA, DHRS7, DHX30, DHX8, DIP2C-AS1, DIRC1, DIRC3, DKK1, DLD, DLG1, DLST, DMC1, DMPK, DNAAF11, DNAJA3, DNAJB2, DNAJC10, DNAJC28, DNPEP, DOCK10, DOCK7, DORIP1, DPH6,
DPYSL3, DRAM1, DRP2, DST, DTX3L, DUSP1, DUSP14, DUSP6, DUT, DYNC2I2, DYNLT3, DYNLT4, EBI3, EBPL, ECH1, ECHDC1, ECI2, ECM1, ECPAS, EDA2R, EED, EFEMP2, EGF, EIF3B, EIF4E,
EIF6, ELL2, EMC2, EML4, EML5, ENG, ENO3, ENPP1, ENTPD1, EPHA4, EPM2A, EPS15, ERC1, ERGIC2, ERI1, ERLIN2, ESD, ESM1, ETF1, ETV4, ETV5, EVC2, EWSR1, EXOC3, EXOC3-AS1,
EXOG, EXOSC8, EXOSC9, F3, F7, FAM111A, FAM156A, FAM167B, FAM229B, FAM234B, FAM86C1P, FAP, FAS, FASTKD2, FBN1, FBXO30, FBXO36, FBXO8, FBXW11, FCRLA, FCRLB, FDXACB1, FEN1, FGF1, FGGY,
FHIP2A, FILIP1L, FJX1, FKBP10, FKBP15, FKBP7, FKBP9, FLCN, FLI1, FLJ21408, FLJ42351, FLJ42393, FLNC, FLOT2, FLRT2, FMN1, FMO2, FNDC3B, FNDC4, FOSL2, FOXJ2, FOXP1, FRA10AC1, FRAT1, FRMD6-AS1,
FRMD8, FURIN, FXR1, FXYD1, FXYD5, FYB2, FZD2, FZD4, GABARAPL1, GADD45A, GALNT6, GANC, GAPVD1, GATA6, GATB, GBE1, GBP1, GBP2, GBP3, GCLC, GDF5, GFOD2, GGT5, GJA1, GJC2,
GLIPR1, GLIPR1L1, GLIS3, GLRB, GLRX, GLUD1, GLYATL1, GMFB, GMPR, GNAI1, GNB2, GNB4, GNG12, GNG2, GNPNAT1, GOLPH3, GOSR2, GPC6, GPCPD1, GREM2, GRIA1, GRIPAP1, GRK5, GRPR, GSE1,
GSS, GSTA4, GSTM4, GTF2H1, GTF3C6, GTPBP2, GTSF1L, H1-4, H2AC11, H2AC6, H2BC10, H2BC11, H3C12, H3C6, H4C3, H4C6, H4C9, HAS2, HBBP1, HBD, HCFC2, HCG25, HDAC2, HDAC5, HDAC8,
HDDC2, HEBP1, HECTD1, HEPACAM, HEPN1, HERC4, HERPUD1, HILPDA, HIPK3, HIVEP3, HMCN1, HMGA2, HMGN5, HMMR, HPS1, HPS3, HPS5, HSCB, HSD17B11, HSD17B14, HSD52, HSPB2, HSPB2-C11orf52, HSPB7, HSPB8,
HTR7P1, HTRA4, HYCC2, IARS1, IBTK, ICE2, IFI27L2, IFI44L, IFIT1, IFIT2, IFIT5, IFITM1, IFRD1, IFT25, IFT52, IFT70A, IFT70B, IGF2BP1, IGF2BP3, IGFBP3, IGFBP5, IGFBP6, IGFN1, IKBKE, IKBKG,
IKZF2, IL12A, IL12B, IL13RA1, IL17RE, IL1B, IL32, IL36R, IL6ST, IL7R, ILRUN, IMP3, INF2, INHBE, INPP1, INPP5B, IP6K3, IPO13, IPO8, IQCH, IRAG1, IRAG1-AS1, IRAK2, IRF2, ISG20,
ISOC1, ITCH, ITGA2, ITGAE, ITGAV, ITGB2, ITPRID2, ITSN2, IZUMO1R, JARID2, JCAD, JMJD6, JPH2, KANSL3, KATNAL1, KBTBD7, KCNF1, KCNJ6, KCNK2, KCTD11, KCTD19, KCTD3, KDELR3, KIAA0319L, KIAA0586,
KIF18A, KIF18B, KLF10, KLF5, KLHL15, KLHL24, KLHL27, KLHL42, KMT2E, KRT23, KRT39, KRT40, KRTAP1-5, KRTAP3-1, KRTAP4-12, KRTAP4-6, LACTB, LAMA2, LAPTM4A, LAT2, LBR, LBX2, LCTL, LDB1, LDB2,
LDB3, LDHA, LEMD3, LHFPL1, LIMD1, LIN7A, LIN7C, LINC00102, LINC00161, LINC00265, LINC00339, LINC00460, LINC00518, LINC00525, LINC00619, LINC01465, LINC02694, LINC02817, LINC02901, LINC02909, LINC03042, LIPC, LMBRD1, LMNA, LOC100128164,
LOC100128993, LOC100132356, LOC100287036, LOC100288846, LOC100289650, LOC100506023, LOC100506178, LOC100506314, LOC100506368, LOC100507462, LOC100507600, LOC145783, LOC154872, LOC283299, LOC284080, LOC284865, LOC339529, LOC339593, LOC344967, LOC643770, LOC645434, LOC648987, LOC728084, LOC728730, LOC728819,
LOC91450, LOH12CR2, LOXL3, LPIN2, LRCH1, LRCH2, LRIG1, LRP10, LRP12, LRP6, LRRC32, LRRC49, LRRC56, LRRN4CL, LRRTM2, LSM14A, LTBP1, LTBP3, LURAP1L, LY6S-AS1, LY96, LYPLA2, LYPLAL1, LYVE1, MAGI2,
MALSU1, MAP2K3, MAP2K6, MAP3K1, MAP3K14, MAP4K3, MAP9, MARCHF4, MARCHF6, MARCHF7, MARCKS, MATR3, MCC, MCL1, MCM7, MCMDC2, MCRIP1, MDFIC, MDH1B, ME1, MED6, MED7, MED8, MELK, MESD,
MESTIT1, MET, METTL15, METTL23, METTL4, MFGE8, MFSD2A, MIA2, MIA3, MINDY1, MIPOL1, MIR107, MIR1245B, MIR1260B, MIR1265, MIR1538, MIR155HG, MIR16-2, MIR181A2HG, MIR193A, MIR199B, MIR30B, MIR30D, MIR3148, MIR3154,
MIR3193, MIR31HG, MIR3200, MIR320C2, MIR3650, MIR3668, MIR377, MIR3921, MIR3978, MIR4256, MIR4282, MIR4289, MIR4439, MIR4657, MIR4676, MIR4724, MIR4733, MIR4736, MIR4738, MIR4757, MIR4799, MIR485, MIR497HG, MIR5047, MIR548F1,
MIR575, MIR611, MIR623, MIR668, MIRLET7A2, MLKL, MLLT11, MMAA, MME, MNT, MOCS1, MOSPD1, MROH8, MRPL35, MRPL52, MSH6, MSN, MSRB3, MT1E, MT1X, MTF2, MTHFD2L, MTHFS, MTMR14, MTMR2,
MTMR3, MTMR6, MTPAP, MTRF1, MUC1, MUS81, MX1, MYC, MYD88, MYH16, MYH7B, MYL12B, MYLK3, MYOF, NAA50, NAB1, NALF1, NAPG, NARS2, NBAS, NBEAL1, NBPF3, NCEH1, NCOA3, NCSTN,
NDC80, NDUFAF4, NDUFB1, NDUFB3, NDUFB9, NDUFC2, NDUFC2-KCTD14, NEAT1, NEMF, NF1, NFAT5, NFATC3, NFKBIZ, NFX1, NHLRC1, NHLRC2, NHLRC4, NHSL1-AS1, NID1, NINJ1, NIPAL3, NLN, NLRP1, NME1, NME1-NME2,
NMRAL2P, NNT, NOC3L, NOL8, NOX1, NPR3, NPTN, NRDC, NSUN6, NT5C2, NTF3, NUBP1, NUCKS1, NUP85, NUP93, NUPR1, OBI1, ODAD2, ODAD4, OLMALINC, OPN4, OPTN, OR2F2, OR2S2, OR51T1,
OR5B2, OR8D1, ORC6, OSGIN1, OSMR, OTUD1, OXTR, P2RX6, P2RX6P, PACS1, PAFAH1B1, PAFAH1B3, PAFAH2, PAK2, PALMD, PALS1, PAM, PAPPA, PAQR5, PARD3B, PARP16, PARP9, PAWR, PCAT4, PCBP1,
PCBP1-AS1, PCDH7, PCNP, PCNX2, PCTP, PDGFC, PDP1, PDZK1, PEF1, PELO, PEX5, PF4V1, PFDN1, PFKFB3, PGAP4, PGRMC2, PHC1, PHF5A, PHTF1, PHTF2, PIGP, PIK3R3, PIP4P2, PIR, PITPNB,
PKIA, PKM, PKP3, PLA2G4C, PLCB4, PLD1, PLEKHA2, PLEKHA6, PLEKHA8P1, PLEKHF1, PLEKHG7, PLEKHO2, PLK2, PLPP1, PLS1, PLS3, PMP22, PMVK, POGLUT1, POGLUT3, POLD2, POLE4, POLR2L, POLR2M, POLR3A,
PON2, PPIC, PPIF, PPIL1, PPP1CB, PPP1R12A, PPP1R1C, PPP1R36, PPP1R3C, PPP1R9B, PPP2R1B, PPP2R2A, PPP2R3C, PPP3CA-DT, PPP4R1L, PRDM10, PRDM10-DT, PRDX4, PRECSIT, PRKACB, PRKAR1A, PRKD1, PROCR, PRORP, PRPSAP1,
PRR13, PRR16, PRR19, PRRC2C, PRSS12, PSD3, PSG6, PSIP1, PSMB11, PSMC3, PSMC5, PSRC1, PTGES2, PTGS2, PTK7, PTPN21, PTPN22, PTPRQ, PTRHD1, PTTG1IP, PUS3, PWP1, PYGB, PYROXD2, QNG1,
QTGAL, R3HDM4, RAB22A, RAB27A, RAB2B, RAB31, RAB43, RAB9A, RACGAP1, RAD17, RAD51C, RALA, RANGAP1, RAP1A, RAP1B, RAPGEF2, RAPGEF3, RAPH1, RASSF3, RASSF5, RASSF8, RB1CC1, RBFOX2, RBL2, RBMS3,
RBP1, RBPJ, RBPMS, RCBTB2, RCN1, REG4, RESF1, RFTN1, RFTN2, RFX5, RGS4, RHBDD2, RHBDF1, RHOJ, RIN1, RIN2, RIOK2, RNF11, RNF114, RNF121, RNF138P1, RNF141, RNF152, RNF182, RNPS1,
RNU4ATAC, ROBO4, RPF2, RPL21P44, RPL22L1, RPL23A, RPL32P3, RPL4, RPLP2, RPRD2, RPS12, RPS26, RRM2, RTF2, RTL6, RUFY3, RUNDC1, RUSC2, S100A16, S100A5, S100PBP, S1PR1, SAMD12, SAMD9L, SASH1,
SBSN, SCAF4, SCARNA3, SCN8A, SCOC, SCPEP1, SCYL3, SEC24A, SEC24D, SEC62, SECISBP2L, SELENOW, SEPSECS, SERINC2, SERPINB1, SERPINB8, SERTAD2, SERTAD4-AS1, SESN2, SFN, SFSWAP, SFTA1P, SGMS1, SH2D6, SH2D7,
SH3BGRL, SH3PXD2B, SH3TC2, SHB, SHC3, SHLD1, SHLD2, SHMT2, SHTN1, SIAE, SIK3, SKIDA1, SLAIN2, SLC11A2, SLC19A2, SLC22A4, SLC2A2, SLC31A1, SLC35A3, SLC35F5, SLC35G2, SLC35G6, SLC38A4, SLC38A6, SLC39A11,
SLC39A12, SLC39A13, SLC3A2, SLC48A1, SLC50A1, SLC67A1, SLC71A1, SLC7A2, SLC7A5P2, SLC8A1, SLC8B1, SLC9A7, SLC9A9, SLC9B1, SLC9C1, SMAGP, SMARCAL1, SMC3, SMCHD1, SMIM10, SMIM14, SMOC1, SMPD1, SNAP23, SNAR-E,
SNCAIP, SNHG1, SNHG4, SNORD114-21, SNORD25, SNORD4A, SNORD58A, SNTB1, SNTB2, SNUPN, SNX13, SNX15, SNX21, SNX27, SNX29P1, SNX33, SOCS6, SOD3, SOX5, SP140L, SP4, SPATA2, SPATA24, SPC24, SPRED3,
SPRYD3, SPTAN1, SPTLC3, SRA1, SRSF7, SRXN1, SS18, SSH2, ST20, ST3GAL4, ST6GALNAC6, ST7L, STAM, STARD10, STARD4, STAT3, STAT5B, STAT6, STING1, STK17B, STK38, STK4, STPG1, STX18, STX4,
SUCO, SUDS3, SUGT1, SUGT1P3, SULF1, SWAP70, SYDE1, SYNPO, SYNRG, SYPL1, SYTL1, SYTL3, TACC1, TADA3, TAF13, TAGLN, TANC1, TAPBPL, TARDBP, TARS1, TATDN1, TBC1D15, TBC1D19, TBC1D23, TBC1D32,
TBL1X, TCEAL9, TCF12, TCF4, TCIM, TCP11L2, TDP2, TENM2, TENT5A, TEP1, TET2, TFCP2, TFPI, TGDS, TGFB1, TGFBR1, THAP4, THAP9, THRA, THUMPD3, TIAM2, TICAM1, TIGD2, TIMM8A, TIMM9,
TIMMDC1, TK2, TLE1, TM4SF19, TM4SF19-DYNLT2B, TM9SF1, TM9SF3, TMBIM4, TMCO4, TMEM123, TMEM131, TMEM140, TMEM168, TMEM184A, TMEM214, TMEM219, TMEM237, TMEM248, TMEM258, TMEM41B, TMEM60, TMEM92, TMOD1, TMPRSS11D, TNC,
TNFRSF10A, TNFRSF10D, TNKS2, TOMM34, TOR1AIP2, TOR4A, TOX4, TPBG, TPD52L1, TPM2, TPM4, TPX2, TRAF1, TRAF3IP2-AS1, TRAF4, TRAF6, TRIM25, TRIM32, TRIM38, TRIM44, TRIM45, TRIM5, TRIM54, TRIM55, TRIM56,
TRIM6-TRIM34, TRIM65, TRIM66, TRMT5, TRMT61A, TRPA1, TSC1, TSC22D2, TSPAN10, TSPO, TTC28-AS1, TTC3, TTC39C, TTLL7, TUBE1, TUSC3, TWF2, TXLNA, TXN2, UBAP2, UBE2E3, UBE2I, UBE2L6, UBL7, UBR1,
UBXN8, UCHL3, UEVLD, UFC1, UGCG, UGDH, UGT1A1, UNC13D, UNC45A, UNK, UPK1B, USF3, USP16, USP25, USP32, USP37, USP40, UTP23, UTS2B, UXS1, VAMP4, VAMP5, VAMP8, VAT1L, VCPKMT,
VEGFA, VEZF1, VGLL3, VIT, VOPP1, VPS13B, VPS35, VPS39, VPS54, VTN, VTRNA1-2, VWA3A, VWA8, WASF2, WDR82, WFDC1, WSB2, WWP2, XIRP1, XPNPEP1, YAE1, YARS1, YWHAG, YWHAH-AS1, YY1AP1,
ZBED11, ZBED8, ZBTB47, ZBTB7B, ZC3H10, ZC3H7A, ZC3H7B, ZCCHC9, ZFAND5, ZFP36, ZFP69B, ZMIZ2, ZMYND11, ZNF106, ZNF148, ZNF200, ZNF222, ZNF271P, ZNF300, ZNF324, ZNF333, ZNF358, ZNF407, ZNF432, ZNF462,
ZNF524, ZNF532, ZNF546, ZNF565, ZNF608, ZNF638, ZNF697, ZNF770, ZNF780A, ZNF804A, ZNF83, ZPR1, ZSCAN30, ZSCAN9, ZSWIM2, ZWILCH

Set: H2BK12ac_IMR90
